Organism: Homo sapiens
Source: Rat Genome Database disease ontology annotations
Evidence codes: IAGP association of genotype and phenotype

Genes annotated directly (1):
- COL4A2 (collagen type IV alpha 2 chain): IAGP from ClinVar; IAGP from OMIM; IAGP from ClinVar PMID:28492532

Disease: autosomal recessive brain small vessel disease 2B
A brain small vessel disease characterized by the onset of neurologic abnormalities in infancy or the first years of life, including global developmental delay, impaired intellectual development with poor or absent speech, seizures, and spastic quadriplegia that has material basis in homozygous or compound heterozygous mutation in the COL4A2 gene on chromosome 13q34.
Identifier: DOID:0061233
Synonyms: BSVD2B
Parent terms: is a autosomal recessive disease; is a brain small vessel disease
